Organism: Danio rerio
Source: FishEnrichr library GO Biological Process GeneRIF
Set type: genes linked to the term through PubMed papers that mention both

Genes (10):
chd7, ctnnb1, daw1, foxj1a, grhl2b, pcsk7, slc26a2, tgfb1a, wnt3a, wnt8a

Gene list: otolith morphogenesis (GO:0032474)
